Organism: Homo sapiens
Source: Rat Genome Database Pathway Ontology annotations
Evidence codes: EXP inferred from experiment

Genes annotated directly: EXP from SMPDB (47):
- ABCC4 (ATP binding cassette subfamily C member 4 (PEL blood group))
- ABCC5 (ATP binding cassette subfamily C member 5)
- ADA (adenosine deaminase)
- ADCY10 (adenylate cyclase 10)
- ADK (adenosine kinase)
- ADSL (adenylosuccinate lyase)
- ADSS2 (adenylosuccinate synthase 2)
- AK1 (adenylate kinase 1)
- AMPD1 (adenosine monophosphate deaminase 1)
- AOX1 (aldehyde oxidase 1)
- APRT (adenine phosphoribosyltransferase)
- ATAD1 (ATPase family AAA domain containing 1)
- ATIC (5-aminoimidazole-4-carboxamide ribonucleotide formyltransferase/IMP cyclohydrolase)
- DGUOK (deoxyguanosine kinase)
- ENTPD5 (ectonucleoside triphosphate diphosphohydrolase 5)
- ENTPD8 (ectonucleoside triphosphate diphosphohydrolase 8)
- GART (phosphoribosylglycinamide formyltransferase, phosphoribosylglycinamide synthetase, phosphoribosylaminoimidazole synthetase)
- GDA (guanine deaminase)
- GMPR (guanosine monophosphate reductase)
- GMPS (guanosine monophosphate synthase)
- GUCY1A2 (guanylate cyclase 1 soluble subunit alpha 2)
- GUCY1B1 (guanylate cyclase 1 soluble subunit beta 1)
- GUK1 (guanylate kinase 1)
- HPRT1 (hypoxanthine phosphoribosyltransferase 1)
- IMPDH1 (inosine monophosphate dehydrogenase 1)
- ITPA (inosine triphosphatase)
- NME6 (NME/NM23 nucleoside diphosphate kinase 6)
- NT5C2 (5'-nucleotidase, cytosolic II)
- NUDT2 (nudix hydrolase 2)
- NUDT5 (nudix hydrolase 5)
- PAICS (phosphoribosylaminoimidazole carboxylase and phosphoribosylaminoimidazolesuccinocarboxamide synthase)
- PDE10A (phosphodiesterase 10A)
- PDE4D (phosphodiesterase 4D)
- PFAS (phosphoribosylformylglycinamidine synthase)
- PNP (purine nucleoside phosphorylase)
- PPAT (phosphoribosyl pyrophosphate amidotransferase)
- PRPS1L1 (phosphoribosyl pyrophosphate synthetase 1 like 1)
- RAC1 (Rac family small GTPase 1)
- RRM1 (ribonucleotide reductase catalytic subunit M1)
- RRM2 (ribonucleotide reductase regulatory subunit M2)
- SLC28A2 (solute carrier family 28 member 2)
- SLC28A3 (solute carrier family 28 member 3)
- SLC29A1 (solute carrier family 29 member 1 (Augustine blood group))
- SLC29A2 (solute carrier family 29 member 2)
- TPMT (thiopurine S-methyltransferase)
- TXN (thioredoxin)
- XDH (xanthine dehydrogenase)

Pathway: azathioprine pharmacodynamics pathway
The pathway of azathioprine-target interaction and of the biochemical or physiological responses to drug. It is an immunosupressive drug that inhibits DNA synthesis. Genetic variations can cause differences in the response of the organism to the drug.
Identifier: PW:0002203
Parent terms: is a azathioprine drug pathway
